Cumulus cell, Ovarian follicle
Mus musculus, CellMarker 2.0

Cell Ontology: CL:0000711
Papers: Single-oocyte transcriptome analysis reveals aging-associated effects influenced by life stage and calorie restriction. Aging cell 2021 (PMID 34245092)
Tissue: Ovarian follicle
Condition: normal

Marker genes (3):
- Pou5f1 (POU domain, class 5, transcription factor 1): reported as Oct3, Oct4; experiment (PMID 34245092)
- Nyfa: experiment (PMID 34245092)
- Dppa3 (developmental pluripotency-associated 3): reported as Stella; experiment (PMID 34245092)
